Organism: Sus scrofa
Source: TISSUES (Jensen lab), knowledge channel; confidence from 1 to 5
Aspect: BrendaTissueOBO

Genes annotated directly: confidence 4, UniProtKB-RC (12):
LOC100621389-2, MTX1, TMSB10, LOC100621389, LOC100621389-3, IL17A, CSTB, PLPP1, HMGB2, HMGN2, LOC100621389-4, HMGN4

Term: thymus
A glandular structure of largely lymphoid tissue that functions especially in the development of the body's immune system, is present in the young of most vertebrates typically in the upper anterior chest or at the base of the neck, and tends to atrophy in the adult.
Identifier: BTO:0001374
Parent terms: is a lymphoid tissue; is a endocrine gland; part of thorax; part of immune system
